Organism: Mus musculus
Source: Gene Ontology annotations
Aspect: biological process
Evidence codes: IMP mutant phenotype

Genes annotated directly (2):
- Enpp1 (ectonucleotide pyrophosphatase/phosphodiesterase 1): involved in, IMP PMID:31666661
- Prcd (photoreceptor disc component): acts upstream of or within, IMP PMID:31628458

GO term: microglial cell migration
The orderly movement of a microglial cell from one site to another.
Identifier: GO:1904124
Parent terms: is a glial cell migration; is a macrophage migration
